KIF3C
Homo sapiens, miEAA, NPInter mature

microRNAs (23):
hsa-miR-34b-3p, hsa-miR-2278, hsa-miR-146a-3p, hsa-miR-3185, hsa-miR-1266-5p, hsa-miR-3173-3p, hsa-miR-31-3p, hsa-miR-4306, hsa-miR-4311, hsa-miR-4274, hsa-miR-133a-3p, hsa-miR-3160-3p, hsa-miR-938, hsa-miR-194-3p, hsa-miR-186-3p, hsa-miR-873-5p, hsa-miR-4299, hsa-miR-583, hsa-miR-1229-3p, hsa-miR-146b-3p, hsa-miR-4644, hsa-miR-185-3p, hsa-miR-133b
